# Retinal Degeneration

Organism: Homo sapiens
Source: Harmonizome dataset HuGE Navigator Gene-Phenotype Associations
Set type: phenotype
Association: gene-phenotype associations by automated GWAS curation
Measurement: genetic association by text-mining

Genes (21):
ABCA4, AIPL1, CDHR1, CEP290, CFH, CNGA3, CNGB3, CRB1, EFEMP1, FSCN2, GNAT2, GUCA1A, GUCA1B, GUCY2D, LCA5, PRPH2, RD3, RHO, RPE65, SP4, USH2A
